# Angiotensin_II-stimulated_signaling_through_G_proteins_and_beta-arrestin

Organism: Homo sapiens
Source: PANTHER Pathway, Enrichment Map gene sets

Genes (33):
AGT AGTR1 ARRB1 ARRB2 EGR1 ELK1 GNAQ GNB1 GNB2 GNB3 GNB4 GNB5 GNG10 GNG11 GNG3 GNG4 GNG7 GNG8 GNGT2 GRK2 GRK3 ITPR1 ITPR2 ITPR3 MAP2K1
MAP2K2 MAPK1 MAPK3 PLCB1 PLCB2 PLCB3 PRKCA RAF1

Identifier: P05911
